Organism: Homo sapiens
Source: ENCODE eCLIP, as collected in the RBP Gene Set Collection v1.0
Content: genes whose RNA carries reproducible eCLIP peaks of the protein in the named cell line

Bound RNAs (1353):
CLNS1A, PDCD6, TMED7-TICAM2, RPL23, SNORD3B-1, PLLP, CDK6, PUM2, RNASE4, CSDE1, EIF2A, KDM6B, CERCAM, ZNF580, ETV4, MARK4, CX3CL1, RFX7, RAPGEF6, DANCR, ABLIM1, GNS, CRTC2, RNF213, BLTP2,
SGSH, ADH6, CSF3R, MEGF6, PLEKHA1, BAZ2A, PCBP2, GFPT1, REEP6, NCOR2, LTAP1, TTC38, IPO7, SCAF8, PTP4A2, MAX, RPL17, DHX15, ZNF362, SREBF2, RIPOR1, SNX6, CCDC6, ACIN1, DNAJB1,
SLC38A1, DTX2P1, NQO1, CUX1, FOXN3, LATS1, ITIH2, QSER1, GNA11, ERRFI1, ARHGAP17, MAN2A1, SP3, NKD1, MED1, SCAF4, FN1, CSNK1E, RBBP6, POFUT1, SETD2, QSOX2, PRCP, BICRAL, LONRF1,
DHRS3, SLC35B1, FZD4, PTP4A3, ROBO1, HS2ST1, DHX8, LAMP1, SYNGR2, HNF1A, TOMM34, MATN3, TMEM63B, TPCN2, SH3BP4, LASP1, LYZ, JAGN1, TM9SF3, TIMP3, POM121, ASGR2, ATP9A, UXS1, ASXL2,
SLC17A9, PARP4, PCNX3, TM9SF4, SCAMP1, MYADM, LMTK2, RETREG2, CXCL16, SUSD2, NAP1L1, SCRN1, LRMDA, ELP1, SLC25A6, CS, STT3B, RNF40, MCTS2, SLC25A3, WWP1, MMD, VEGFA, CADM1, OCLN,
MAGI1, COX7C, TMEM214, RPL36A-HNRNPH2, ITPR2, DMAC2, CDK8, PCNX1, SMG1, AXIN2, KREMEN1, GGA2, PPP1R15B, TSPAN7, PTPRS, NME4, PAICS, ZBED3, PXN, RARA, SCMH1, PTPRA, EGLN1, DNAJC3, IGF2BP2,
CTDNEP1, BBC3, REXO1, RALGAPA2, SLC1A4, ALDH18A1, MTCH1, PRPF8, PLCXD1, RPL17-C18orf32, BAMBI, SH3GL1, PIP4K2A, RNH1, FGA, MED14, PRKCA, DTX2P1-UPK3BP1-PMS2P11, SETD1B, ICMT, NECTIN3, CYB5R3, TMEM50A, ANKHD1, NRSN2,
BPTF, FOXO3, TMEM123, ALG3, HNRNPU, PCYOX1, RAI1, EIF2S2, MCL1, TM7SF2, RANBP2, ANKRD11, MEX3D, NEDD9, PAQR8, SLC1A5, ATP6V0C, SULF2, GLUL, CTSC, NFATC3, SRRM2, AAK1, CLDN1, ATN1,
AHR, BMPR2, YLPM1, KDM2B, LDLRAD4, WASF1, ETF1, PIEZO1, TIMP2, SEMA3F, SARAF, SERPINH1, HACD2, TNS3, FOXK1, GRTP1, MC1R, GOLGA7, HYAL1, FAM20C, DVL1, AP2A1, SRP14-DT, TXNRD1, PEG10,
MAN2B2, MAGI1-IT1, ZDHHC20, LZTS3, IGFBP1, HSPD1, VAV2, SNX5, CXADR, C1QBP, MARCHF8, DUSP9, SNTB1, PIGS, PRNP, GLUD1, NT5DC2, TMED5, CSNK2A2, AK4, NUP153, CRTC1, INSR, DYNLL1, AP1G1,
PGAP6, SLC6A8, CRTAP, LINC00963, PGRMC1, PEG3, ACTR2, FAM135A, CIC, CAMK2N1, BZW1, MOB1A, EBLN3P, NEO1, ENPP1, GNG4, ATXN1, SESN2, DAP, POLR2A, TGFBR2, RXRA, EIPR1, PRRC1, RPS6KA3,
YIPF4, NCOA5, PLOD1, MRTFB, ZCCHC2, TMED10, IST1, BCAR1, TSG101, ANKH, CDC42BPA, PTDSS2, ENTREP3, TSC22D2, SLU7, STARD13, BAG6, ADNP, FST, RBL2, UBE2H, EIF4G3, TBC1D4, CEP295, CYB5B,
EIF3L, GPC6, RBCK1, HIC2, CHD7, RPL10, CCN2, C1RL, DSTN, MACF1, ACSL3, CIZ1, RAB5C, NACC2, DBNDD1, DPP4, SPATS2L, JARID2, SCARNA9, NPTN, NOP10, PATL1, TCF7L2, GOLM2, ASPH,
IFNGR2, DLEU1, TMEM248, ATP11A, TMEM181, CALU, XBP1, SYNE3, TRIB3, RPL39, RPS17, RHBDD2, WIPF2, SOS1, FGG, EIF3H, RETSAT, RANBP1, ATRN, TAB2, GATAD2A, ARID2, ZFPM1, EIF2S3, PIGQ,
CPNE3, RALY, PICALM, TAPBP, HSD11B2, SEPTIN9, SLC35E1, GIGYF2, PEDS1-UBE2V1, TUBGCP6, EIF3D, STK4, SMLR1, LIPA, C3, GAK, LRP1, MAPK6, DCBLD2, OGFOD1, SDC1, UBAP2L, MFAP3, PTP4A1, CHST3,
UBAP2, LDHA, FOXO1, C14orf119, DNAJC8, MAPRE1, UBIAD1, PABPC1P4, SHANK2, HUWE1, SLC7A1, TCEA3, SDC2, MOB3A, RPL23A, MBNL1, ZFR, ANP32B, STAU1, HGS, ACO2, SPOCK2, ABCC6, SPEN, SYNJ2,
SLAIN2, OSBPL9, TSPAN3, AGRN, RPL30, ARID5B, PTBP3, SKI, GORASP2, BCL2L1, SLC31A1, XRN2, PHF3, CLASP1, RPTOR, STT3A, ASPSCR1, SOX12, CST3, SH3TC1, ST3GAL1, UBFD1, ADAM10, TSKU, GRAMD1A,
IARS1, IL1RN, EFHC1, PABPC1, BCL7A, TBCD, ELK4, ZCCHC14, TMEM131, NOMO1, TLK1, NT5E, USP9X, SERPINA7, CDS2, RFLNA, SH2B3, PAFAH1B2, HMBOX1, RNASET2, MAP4, CCNI, CEMIP2, PAQR7, MYORG,
GJB1, ATP1B1, PHC2, COASY, GSE1, PRDM16, NOL4L, ADGRA3, POLR1D, NOTCH2, SBNO1, SCD, RAB6A, MED13, KDM3B, ADAM9, SLC25A39, ADIPOR2, BAIAP2, KIAA1549, KCNIP2, POGLUT1, PRRC2A, PTPN12, SUN1,
SSR1, MTUS1, RREB1, ZFP36L2, ASAH1, MACROD1, POM121C, TRAPPC9, PERP, PPP1CC, PPARGC1A, IL1R1, DCAF11, PLAGL2, APOH, TOB1, BIRC6, LTA4H, PCMTD2, CREB3L2, MLLT10, C6orf62, AK2, ANKMY1, RPS27,
NOP9, HDAC4, GNG5, MEN1, FAM169A, CRIM1, MYC, LRRC59, MAVS, LOXL4, SERPINA1, TCF7, R3HDM1, CAPRIN1, BPIFB2, CPNE1, LAMB1, TRIM24, GM2A, ELOF1, NFE2L2, OXA1L, EPAS1, CD164, RPS4X,
ATXN1L, UTP4, PLPP3, CYP2S1, USB1, FOXK2, RRBP1, CARHSP1, ONECUT2, TMT1B, PRR12, HIPK2, TBX2-AS1, NR2F1, AGT, ABCD1, MAPK1, SLC6A11, LDLR, NT5C3B, AHSG, MBD6, ZIM2, USP7, HCFC1,
WWOX, VOPP1, SHMT2, TNFRSF10B, ERBB3, KCMF1, AKT1S1, MBNL2, PRRC2C, LGR4, TMED7, POGZ, LMTK1, AGPAT1, ATP1A1, SLC7A2, FILIP1L, AK6, DPY19L3, FAM168A, LMO7, MLLT1, CDK16, CDC42BPB, PPME1,
PINK1-AS, USF3, SCAMP4, RALGAPA1, CNPY3, APLP2, TMED2, CRKL, HM13, RPL11, LTB4R2, CREBBP, JUP, ZHX2, SLC39A4, SUPT16H, TMED4, RRP1B, PDXK, ICAM1, FOXA1, COG8, IGF1R, XPO1, QKI,
UBE2Z, CCNG1, VAT1, RAB22A, NAA60, DIP2A, DLGAP4, NAV2, GTF3C2, GNAQ, PLEKHB1, NUFIP2, TBC1D22B, YWHAB, LRP5, ARPC1A, PTPRF, DSG2, ARHGAP1, CLTC, NRIP1, ENTPD5, AFP, TMBIM1, TACC1,
ODAM, CHSY1, ACP1, KARS1, CANT1, ARHGAP35, DRAM1, PLOD2, SERINC2, UBE2E3, ELL2, ZMYM4, RPS2, SLC7A11, CCND1, NR1H4, CCDC86, ZFHX3, MARCHF6, USP36, AKAP17A, SLC38A5, RERE, DHCR24, MAST2,
WAC, OSMR, DPH7, B4GALT5, HIPK3, HECTD1, PROX1, PDZD8, ZGPAT, PTBP1, BCL6, NINL, PVT1, NDE1, DST, MAPK14, TFR2, MGAT5, JMJD1C, GPX2, CMIP, ITGA1, TRIB1, IER3, PHACTR4,
SOX9, RDH11, RNF11, LRRC8A, LMAN1, BLOC1S5-TXNDC5, TRAM2, TESK1, BRD4, MAML1, ZNF609, PWP1, PSAT1, PPT1, PLXNB1, GALNT1, ASAP1, APMAP, GPC3, FREM1, BFAR, CDV3, PCGF5, CCDC106, FNDC3B,
CERS4, WDR27, CD276, DDR1, B4GALT3, SCAF11, GOLGA3, GOLPH3, PGRMC2, PCNT, SAP130, TGFB1, PAN3, SLC26A11, IRF2BP2, STAT6, ERLEC1, LIN54, SPARC, PRPF6, SNHG16, PLXND1, DPYSL2, NACA, ZMYND8,
VASN, NEAT1, PRKCD, MDM2, RPRD1A, AGAP1, ANGEL1, MLLT6, ATXN2, PTPN23, USP34, CERK, ARID1B, PLEC, ARHGAP5, EMP2, SDF4, SLC2A1, SLC5A6, GPR35, DCP1A, TRAPPC12, AKT2, FZD5, BPNT2,
SPSB1, CENPA, ADARB1, SRRM1, ERGIC1, SLC6A6, SORL1, CTIF, MMGT1, SERP1, CPLX2, SLC38A2, CD302, STRN3, SRC, UBC, SELENON, TGFBI, CHRAC1, ARHGAP12, SLC13A5, NUCKS1, SEC61A1, KDELR2, DVL3,
ELOVL2, WFS1, DCAF7, XXYLT1, KANSL1, STXBP2, TAB3, PTK7, MIMS2, RYK, PKD1P6, LPP, RAP2B, TNRC18, IL13RA1, GPAM, FGFR3, ADPGK, RNF111, DAGLB, SH3D19, NOMO2, LSM14A, SLC6A14, RBMS1,
THBS1, RAB7A, SPTBN1, RPS11, MFHAS1, CSNK1A1, HERPUD1, APH1A, CORO1C, CEMIP, ATRAID, VKORC1, FOXP1, VAPA, SRXN1, SLC25A5, FAM171A1, ANKHD1-EIF4EBP3, ATP6AP1, SLC7A6, C1GALT1, DCTN2, RAC1, ACSF2, MTHFD2,
CLIP2, SLC19A1, UICLM, DPAGT1, TAF4, PCGF2, FAT1, B4GALT1, PEDS1, MCFD2, SNHG14, HMGA2, CDK2AP1, GRB2, TRIM8, NUCB1, SLC16A3, TRAF7, IRS1, PIGU, DIDO1, RAB3GAP1, EIF1, AKAP1, NCOA2,
PNRC1, DAGLA, PTPRU, PTPRK, SCARNA2, FADS1, GNPTAB, CNOT6L, RAB8A, ZMIZ1, PPP1R9B, TOX3, KMT2E, RPL31, NEDD4L, TUT4, ATMIN, MAML2, SLC35F6, CTDSPL, SEC24A, AKR1C1, CHST10, ZNF581, ERLIN2,
ABHD2, HMGA1, TSPAN14, PKD1P6-NPIPP1, AKT1, SLC16A1, NFIC, MLEC, ERO1A, FTL, EIF2AK1, H6PD, PDXDC1, PIP5K1C, TXNDC12, RPL35, PDCD6-AHRR, DUSP22, IQGAP1, POLR2E, RORA, CDK12, MYRF, SHANK3, ADGRG6,
BRD9, EGR1, LGALS3BP, ECPAS, FOXRED1, IL6ST, RPL4, SERPINA11, FOXJ3, EXOC3L4, CDC50A, ZDHHC5, SERPIND1, KMT2A, KLB, SORT1, IQSEC1, MPZL1, ASNS, PRTG, TM4SF1, ARHGAP21, ESRRA, KMT2C, HSP90B1,
KPNA1, SNX29, GASK1B, CP, TGOLN2, TFPI, EI24, ZDHHC7, BAG4, PHC3, COL18A1, TUG1, ERLIN1, PPP1R10, SEC23A, TPT1, BTBD2, CDC42SE2, ADRA2C, CLINT1, CRTC3, SERTAD2, CCAR1, ITGA2, DSP,
MBNL3, PHF21A, CAST, C6orf89, SEC24B, CCNK, NF1, ZDHHC9, HIPK1, TEAD1, GAA, SNX9, ST6GAL1, PNKD, CHAMP1, FGFRL1, MED29, ZNF217, AFF4, NOA1, SLC39A6, RBP4, TRAM1, NORAD, AK3,
MED13L, CMTM3, IGF2R, SERINC3, TNFRSF12A, EML4, HNRNPC, GARS1, ARSB, SERPINA3, METTL9, FURIN, CHPF, SH3PXD2A, ZFP36L1, FBRSL1, EHBP1, UBE2V1, TRIM33, NCKAP1, TMBIM6, PCBD1, SEMA4G, TMEM245, TNFRSF21,
HDLBP, WDR4, EIF4G2, ZBTB20, ATP13A1, EPB41L1, ALG2, GDPD5, SYVN1, ZDHHC18, FGFR4, P4HA1, TPD52, CERS6, LAMP2, SNHG32, SPPL2B, MSI2, NCSTN, ITGB5, FGD5-AS1, RC3H1, FARP1, ATXN7, ETV5,
MTTP, CNOT1, MAPKAPK2, KDELR1, VGLL4, TM7SF3, PIM1, DCTN5, ARID3A, CLPTM1L, FUS, TJP1, SLC2A3, FMO5, TXNDC11, TMEM184B, SMG7, OPA3, GALNT2, HEG1, ECE1, BCL9L, LPCAT1, GLG1, MIR6764,
MBTPS1, LRP6, CPD, CHST13, G6PC1, GREB1, FGFR1, DAZAP1, KANK1, SNORC, ETS2, TMEM69, SEC31A, BTF3, PDXP, SRCAP, ABAT, PUM1, OAF, ZNF318, SLC23A2, ZNF12, PKIG, MTND2P28, MATR3,
QRICH2, FLNB, NID1, UQCRC2, EFNA2, ROCK2, TMEM184C, LINC00511, PTTG1IP, SSR3, SLC35B2, TEX261, EIF4EBP2, PROSER1, SETD5, AGO2, HELZ, SLC35F5, YY1, CKAP4, DENND1A, GET4, PPIB, SSC4D, SCARB1,
POU2F1, PCBP1, SLC35D2, TPP1, PPM1H, CANX, FXR1, FAM222B, DNAJC10, EP300, PA2G4, C11orf24, DLC1, TTYH3, RPRD1B, PCSK6, NHSL3, ANKRD17, SLC27A4, CHMP3, SALL1, DAG1, MET, MAN1A1, NSD3,
TP53INP2, SPRED2, JOSD1, KMT2D, PARN, ANO6, SLC25A23, RPL15, POLE4, MIDN, PNKP, NCOA4, ARFGEF2, ARL2BP, TTC3, AGFG1, NUP210, PDPR, ASMER1, FAF2, TRIM26, INO80D, CRYBB2P1, ATP8B2, FTH1,
LCLAT1, PHB2, GMPR2, NDRG1, CTSB, HNF4A, ZNF592, RHOA, FBRS, RAPH1, LNPEP, PTCHD4, NIPBL, EIF3E, SEZ6L2, RPL29, ARHGEF10L, LMO4, FRAS1, WNK1, AGPAT3, TOB2, SRPRA, VCL, MAPK8IP3,
ZNF664, MAP4K4, ATP1B3, ACTN1, TFRC, SURF4, RPH3AL, SPAST, TMX2, GSK3A, PPP2R5C, PGK1, A2M, PRXL2B, CD7, KLHDC4, TRIM71, BSG, SPOPL, TM9SF2, STAM, TXNDC5, KIAA1191, GPX3, SELENOP,
NPC1, ADCY9, XPR1, CILK1, ARHGEF16, IBTK, IL6R, ZNF207, CERS2, CDK19, ZNF148, USP31, CEP170B, PSME4, PRKACA, STC2, PKM, ZNF516, TAF6, SLC22A23, SEL1L, USP8, MFSD12, RTN4, CARM1,
UGGT1, NDST1, NFAT5, CAPNS1, HLF, CD68, GPT2, PTPRN2, RNF130, PLCB1, SERPINE1, SOD2, STK24, JAG1, UBE2I, NGRN, ADIPOR1, MTCL2, RSKR, SHISA5, NCOA6, GNB1, STAT1, CDKN1A, SELENOS,
CEACAM1, ACSS3, APP, RPN1, SERINC5, CHLSN, MAD1L1, ASGR1, BCAT1, MGAT4A, MANSC1, PAPOLA, NEK6, CD74, RNF26, UTRN, ZNF24, NREP, MAP3K11, PISD, COBLL1, ABCC1, SLC7A5, DUXAP9, TASOR2,
RPN2, ATXN2L, ATG9A, TAF9, GRINA, EEF2, PIGT, BRWD3, WWTR1, EIF4G1, PLBD2, RGS12, SIGMAR1, CALM3, NCOR1, ITGA6, RELN, NET1, SLC39A14, F5, SLC38A12, RAB17, ATP2A2, TMEM127, ATP13A3,
MLXIP, ZFAND3, SERPINA5, FOXP4, SPRY4, LYRM4, ARID1A, SCARB2, CLSTN3, AP1AR, RPL36A, PKP4, RNF44, LARP1, TRRAP, SLC1A2, RAD23B, MAPK1IP1L, HS3ST3B1, HNRNPUL1, HIVEP2, CLSTN1, LAMC1, ELOVL5, ZBTB38,
ARCN1, AFF1, FMNL2, MAL2, CHST15, APOB, CEP350, PRR11, SBNO2, COXFA4, G3BP2, RAVER1, TGFBR3, YME1L1, TFG, AP2B1, SRP72, SEPTIN2, UGDH, LPCAT3, SEC24D, ITCH, STARD7, HIF1A, SEMA6A,
GPR107, SLC30A6, KRTCAP2

RNA-binding protein and cell line: IGF2BP1 HepG2
